Microcystis aeruginosa PCC 7806: curated Gene Ontology annotations
Source: UniProt-GOA
Evidence codes: EXP inferred from experiment

gas vesicle (cellular component, GO:0031411)
- gvpF (Gas vesicle protein F): located in, EXP PMID:25372690
